positive regulation of protein localization to Cajal body
Gallus gallus, Gene Ontology annotations

Any process that activates or increases the frequency, rate or extent of protein localization to Cajal body.

Identifier: GO:1904871
Synonyms: positive regulation of protein localisation in Cajal body; positive regulation of protein localisation to Cajal body; positive regulation of protein localization in Cajal body; up regulation of protein localisation in Cajal body; up regulation of protein localisation to Cajal body; up regulation of protein localization in Cajal body
Parent terms: is a positive regulation of protein localization to nucleus; is a regulation of protein localization to Cajal body
Regulates: positively regulates protein localization to Cajal body
Aspect: biological process
Evidence codes: IEA electronic annotation

Genes annotated directly (1):
- LARP7 (La ribonucleoprotein domain family member 7): involved in, IEA
